Structure: whole organism (part 6 of 26)
Species: Danio rerio
Database: Alliance of Genome Resources curated wild-type expression
Description: Anatomical structure that is an individual member of Danio rerio.
Identifier: ZFA:0001094
Synonyms: multi-cellular organism
Parent terms: is a anatomical structure
Child terms with annotated genes: male organism (1486); female organism (1711); compound organ (8916); embryonic structure (3546); organism subdivision (6641); anatomical system (9646); portion of organism substance (351); cell (3033)
Aspect: zebrafish anatomy
Further genes annotated only to more specific terms: 4514

Genes expressed here, continued:
- foxo6b: (Segmentation:14-19 somites, RNA in situ) PMID:28154937; (Segmentation:10-13 somites, RNA in situ) PMID:28154937; 1 more
- lyz (lysozyme): (Adult, RT-PCR) PMID:21642002; (Pharyngula:Prim-25, RT-PCR) PMID:33256983; 9 more
- slc2a1l: (Larval:Protruding-mouth, RT-PCR) PMID:19458281; (Gastrula:Shield, RT-PCR) PMID:19458281; 27 more
- crygm2d11: (Juvenile:Days 30-44, RNA-seq) PMID:40649845; (Larval:Day 5, RT-PCR) PMID:38311285
- mhc2dab: (Larval:Day 5, RT-PCR) PMID:28758957; (Larval:Days 7-13, RT-PCR) PMID:28758957; 2 more
- rundc3aa: (Blastula:Oblong, RNA in situ); (Blastula:Dome, RNA in situ); 32 more
- lfng: (Blastula:128-cell, RT-PCR) PMID:16729214; (Blastula:512-cell, RT-PCR) PMID:16729214; 23 more
- nectin1b: (Segmentation:14-19 somites, RT-PCR) PMID:19097185; (Hatching:Long-pec, RT-PCR) PMID:19097185; 8 more
- adgrg9: (Larval:Protruding-mouth, RT-PCR) PMID:25715737; (Larval:Days 7-13, RT-PCR) PMID:25715737; 18 more
- vtg4: (Cleavage:4-cell, mass spec) PMID:37914813; (Gastrula:75%-epiboly, mass spec) PMID:16412219
- igfbp2a: (Pharyngula:High-pec, RT-PCR) PMID:19081843; (Cleavage:32-cell, RT-PCR) PMID:15618288; 36 more
- rs1a (retinoschisin 1a): (Larval:Day 5, RNA-seq) PMID:40649845
- si:ch211-256e16.11 (si:ch211-256e16.11): (Larval:Days 7-13, RT-PCR) PMID:29692779
- zdhhc7: (Cleavage:32-cell, RT-PCR) PMID:27235108; (Cleavage:16-cell, RT-PCR) PMID:27235108; 18 more
- arhgef9b: (Pharyngula:Prim-5, RT-PCR) PMID:34083748; (Larval:Protruding-mouth, RT-PCR) PMID:34083748; 4 more
- abhd14a: (Cleavage:4-cell, RNA in situ); (Gastrula:Shield, RNA in situ); 32 more
- polm: (Larval:Day 4, RT-PCR) PMID:17701034; (Pharyngula:Prim-15, RT-PCR) PMID:17701034; 10 more
- tpt1: (Larval:Protruding-mouth, RT-PCR) PMID:16631158; (Adult, RT-PCR) PMID:16631158
- trmt44 (tRNA methyltransferase 44 homolog): (Blastula:1k-cell, RNA in situ); (Blastula:Sphere, RNA in situ); 32 more
- pigk: (Segmentation:26+ somites, RT-PCR) PMID:26133798; (Zygote:1-cell, RT-PCR) PMID:26133798; 2 more
- mus81: (Larval:Day 4, RT-PCR) PMID:33514542
- triob: (Cleavage:32-cell, RNA in situ); (Segmentation:14-19 somites, RNA in situ); 32 more
- socs3b: (Pharyngula:Prim-5, RT-PCR) PMID:29581525; (Larval:Day 5, RT-PCR) PMID:39409826; 4 more
- tfap2b: (Larval:Protruding-mouth, RT-PCR) PMID:35874825; (Larval:Day 5, RT-PCR) PMID:35874825; 6 more
- clpxb: (Pharyngula:Prim-5, RNA in situ) PMID:25957689
- lmo4la: (Zygote:1-cell, RNA in situ) PMID:37510276; (Cleavage:4-cell, RNA in situ) PMID:37510276
- peds1b: (Gastrula:Shield, RNA in situ); (Pharyngula:Prim-25, RNA in situ); 32 more
- hoxb3a: (Segmentation:26+ somites, RT-PCR) PMID:15054858; (Segmentation:5-9 somites, RT-PCR) PMID:16860306; 4 more
- tie1: (Pharyngula:Prim-15, RT-PCR) PMID:18305039; (Pharyngula:Prim-15, RT-PCR) PMID:19880500; 76 more
- got1l1: (Hatching:Pec-fin, RNA-seq) PMID:35457018
- kin: (Gastrula:Germ-ring, RNA in situ); (Segmentation:14-19 somites, RNA in situ); 32 more
- ribc1: (Cleavage:4-cell, RNA in situ); (Blastula:Sphere, RNA in situ); 32 more
- aup1: (Cleavage:8-cell, RNA in situ); (Blastula:Oblong, RNA in situ); 32 more
- aldh7a1: (Segmentation:14-19 somites, RNA in situ) PMID:25004007; (Larval:Days 7-13, RT-PCR) PMID:34083748; 12 more
- nr5a1a: (Larval:Protruding-mouth, RT-PCR) PMID:15725073; (Pharyngula:Prim-5, RT-PCR) PMID:15725073; 14 more
- ankrd1b: (Larval:Day 6, RT-PCR) PMID:30252882; (Pharyngula:High-pec, RT-PCR) PMID:30252882; 9 more
- lig3 (DNA ligase 3): (Pharyngula:High-pec, RNA in situ); (Cleavage:32-cell, RNA in situ); 32 more
- spryd4: (Blastula:High, RNA in situ); (Cleavage:64-cell, RNA in situ); 32 more
- serping1: (Segmentation:5-9 somites, RNA in situ); (Cleavage:4-cell, RNA in situ); 33 more
- ahrra: (Pharyngula:Prim-5, RT-PCR) PMID:19494032; (Hatching:Long-pec, RT-PCR) PMID:19494032; 7 more
- bmi1b: (Cleavage:64-cell, RNA in situ) PMID:27442247; (Blastula:Sphere, RNA in situ) PMID:27442247; 5 more
- sarm1: (Larval:Day 5, RT-PCR) PMID:16552074; (Blastula:1k-cell, RT-PCR) PMID:16552074; 42 more
- ccr6a: (Hatching:Pec-fin, RT-PCR) PMID:19022503; (Blastula:Sphere, RT-PCR) PMID:19022503; 41 more
- wdr35 (WD repeat domain 35): (Segmentation:14-19 somites, RNA in situ); (Gastrula:90%-epiboly, RNA in situ); 32 more
- timeless: (Larval:Days 7-13, RT-PCR) PMID:20571107; (Larval:Protruding-mouth, RT-PCR) PMID:20571107; 1 more
- egr3: (Larval:Protruding-mouth, RNA in situ) PMID:28747644; (Pharyngula:Prim-5, RT-PCR) PMID:26208853
- gbf1 (golgi brefeldin A resistant guanine nucleotide exchange factor 1): (Gastrula:90%-epiboly, RT-PCR) PMID:28003365; (Cleavage:8-cell, RNA in situ) PMID:28003365; 8 more
- trappc6b: (Blastula:256-cell, RNA in situ); (Gastrula:Bud, RNA in situ); 32 more
- slc5a5: (Larval:Day 4, RT-PCR) PMID:37600710; (Larval:Protruding-mouth, RT-PCR) PMID:26478012; 1 more
- odad2: (Gastrula:Germ-ring, RNA in situ); (Blastula:256-cell, RNA in situ); 32 more
- twsg1b (twisted gastrulation BMP signaling modulator 1b): (Cleavage:4-cell, RT-PCR) PMID:34206401; (Zygote:1-cell, RT-PCR) PMID:34206401
- plxna3: (Hatching:Long-pec, RT-PCR) PMID:27452696
- evpla: (Hatching:Long-pec, RT-PCR) PMID:31683705
- cdk5r2b: (Gastrula:75%-epiboly, RNA in situ); (Blastula:128-cell, RNA in situ); 32 more
- sgk1: (Blastula:Dome, RT-PCR) PMID:17703193; (Adult, RT-PCR) PMID:16882884
- dachd: (Pharyngula:Prim-15, RT-PCR) PMID:33449448; (Larval:Protruding-mouth, RT-PCR) PMID:36659918
- cpox: (Gastrula:Bud, RNA in situ) PMID:16483317; (Zygote:1-cell, RNA in situ) PMID:16483317
- slc39a8: (Segmentation:10-13 somites, RT-PCR) PMID:21596156; (Gastrula:Bud, RT-PCR) PMID:21596156; 36 more
- s100pbp (S100P binding protein): (Zygote:1-cell, RNA in situ) PMID:16129886
- trac: (Larval:Days 14-20, RT-PCR) PMID:15935159; (Juvenile:Days 30-44, RT-PCR) PMID:15935159
- olfm2a: (Blastula:1k-cell, RT-PCR) PMID:18037275; (Segmentation:20-25 somites, RT-PCR) PMID:18037275; 5 more
- fgf22: (Pharyngula:Prim-25, RT-PCR) PMID:23789101; (Segmentation:5-9 somites, RT-PCR) PMID:23789101; 2 more
- ofd1: (Segmentation:14-19 somites, RNA in situ); (Pharyngula:Prim-5, RNA in situ); 35 more
- rrp7a (ribosomal RNA processing 7 homolog A): (Blastula:High, RNA in situ); (Segmentation:26+ somites, RNA in situ); 32 more
- hspa4b: (Blastula:High, RNA in situ); (Gastrula:Bud, RNA in situ); 33 more
- ralgapa1: (Segmentation:14-19 somites, RNA in situ) PMID:19733229; (Gastrula:Shield, RNA in situ) PMID:19733229; 2 more
- mrap2a: (Pharyngula:Prim-5, RT-PCR) PMID:23869017; (Hatching:Pec-fin, RT-PCR) PMID:23869017; 7 more
- rtn4rl1b: (Hatching:Long-pec, RNA in situ); (Pharyngula:High-pec, RNA in situ); 4 more
- atp2a1: (Pharyngula:Prim-5, RT-PCR) PMID:20878432
- adgrg4b: (Larval:Protruding-mouth, RT-PCR) PMID:25715737; (Larval:Day 5, RT-PCR) PMID:25715737; 23 more
- wu:cegs2557: (Cleavage:2-cell, RNA in situ); (Gastrula:Bud, RNA in situ); 8 more
- gjb1a: (Pharyngula:Prim-25, RT-PCR) PMID:24811980; (Gastrula:90%-epiboly, RT-PCR) PMID:24811980; 9 more
- fzd5: (Hatching:Long-pec, RT-PCR) PMID:28654864; (Blastula:30%-epiboly, RNA-seq) PMID:33234718; 2 more
- psma1: (Larval:Days 7-13, RT-PCR) PMID:37256609
- or42e1: (Pharyngula:Prim-5, RT-PCR) PMID:26892307; (Hatching:Long-pec, RT-PCR) PMID:26892307; 3 more
- nolc1: (Cleavage:32-cell, RT-PCR) PMID:22295061; (Pharyngula:High-pec, RT-PCR) PMID:22295061; 29 more
- mcm5: (Segmentation:20-25 somites, RT-PCR) PMID:16339308; (Segmentation:5-9 somites, RT-PCR) PMID:16339308; 27 more
- gcgrb: (Larval:Days 21-29, RT-PCR) PMID:26446275; (Adult, RT-PCR) PMID:26446275; 5 more
- gnal2: (Cleavage:32-cell, RNA in situ); (Segmentation:10-13 somites, RNA in situ); 32 more
- her4.3: (Hatching:Long-pec, RT-PCR) PMID:21060795
- sat1a.2: (Pharyngula:Prim-5, RT-PCR) PMID:23326562; (Larval:Day 4, RT-PCR) PMID:23326562; 4 more
- zgc:109986: (Gastrula:90%-epiboly, RNA in situ); (Segmentation:1-4 somites, RNA in situ); 32 more
- gabrd: (Larval:Protruding-mouth, RT-PCR) PMID:33979209; (Larval:Day 5, RT-PCR) PMID:33979209; 2 more
- irf4b: (Gastrula:Shield, RT-PCR) PMID:27856326; (Blastula:30%-epiboly, RT-PCR) PMID:27856326; 39 more
- sirt4: (Larval:Day 4, RT-PCR) PMID:38184705; (Hatching:Long-pec, RT-PCR) PMID:38184705; 1 more
- cfbl: (Adult, RT-PCR) PMID:15829308
- mmp13a.1: (Pharyngula:Prim-5, RNA in situ) PMID:21550419; (Larval:Days 14-20, RT-PCR) PMID:29635908; 44 more
- gna12a: (Cleavage:8-cell, RNA in situ) PMID:15928205; (Blastula:Sphere, RNA in situ) PMID:15928205; 1 more
- prkn: (Blastula:Dome, RT-PCR) PMID:20689587; (Gastrula:Germ-ring, RNA in situ); 84 more
- ighv4-6: (Pharyngula:Prim-5, RT-PCR) PMID:36291730
- dazl: (Cleavage:64-cell, RT-PCR) PMID:26253407; (Cleavage:4-cell, RT-PCR) PMID:26253407; 4 more
- atf4b: (Blastula:256-cell, RNA in situ); (Segmentation:10-13 somites, RNA in situ); 41 more
- polr1b: (Gastrula:75%-epiboly, RNA in situ); (Gastrula:50%-epiboly, RNA in situ); 7 more
- serpinb1l1: (Larval:Protruding-mouth, RT-PCR) PMID:36772997; (Larval:Day 4, RT-PCR) PMID:36772997; 3 more
- pls3: (Larval:Day 5, western) PMID:22496553; (Larval:Days 7-13, western) PMID:22496553; 3 more
- ndfip1l: (Cleavage:8-cell, RNA in situ); (Gastrula:90%-epiboly, RNA in situ); 32 more
- mtap: (Gastrula:75%-epiboly, mass spec) PMID:16412219
- msto1: (Hatching:Long-pec, RT-PCR) PMID:30618614
- pecr: (Cleavage:16-cell, RNA in situ); (Pharyngula:Prim-25, RNA in situ); 32 more
- foxd3: (Larval:Day 5, expression assay) PMID:31199790; (Larval:Protruding-mouth, expression assay) PMID:31199790; 32 more
- mrps16: (Gastrula:Germ-ring, RNA in situ); (Blastula:128-cell, RNA in situ); 32 more
- fzd9a: (Segmentation:14-19 somites, RNA in situ) PMID:23349976
- ethe1: (Segmentation:10-13 somites, RNA in situ); (Gastrula:Germ-ring, RNA in situ); 32 more
- ldlrb: (Cleavage:4-cell, RNA-seq) PMID:39551948; (Segmentation:26+ somites, RNA-seq) PMID:39551948; 35 more
- rnf11b: (Blastula:Sphere, RNA in situ) PMID:22609198; (Cleavage:2-cell, RNA in situ) PMID:22609198; 8 more
- eomesa: (Larval:Day 5, western) PMID:22142964; (Cleavage:16-cell, RT-PCR); 13 more
- sox2: (Segmentation:26+ somites, RT-PCR) PMID:35222539; (Segmentation:26+ somites, RT-PCR) PMID:16408288; 69 more
- plagl2: (Segmentation:14-19 somites, RNA in situ) PMID:16378757
- socs4: (Zygote:1-cell, RT-PCR) PMID:35204004; (Pharyngula:Prim-15, RT-PCR) PMID:35204004; 11 more
- si:rp71-1h20.5: (Hatching:Long-pec, RNA in situ); (Pharyngula:Prim-5, RNA in situ); 32 more
- ulk2: (Pharyngula:Prim-15, RNA in situ); (Pharyngula:Prim-5, RNA in situ); 4 more
- si:dkey-29p23.1: (Larval:Days 7-13, RT-PCR) PMID:29692779
- snord44: (Pharyngula:Prim-15, RT-PCR) PMID:21908402
- zgc:113090: (Cleavage:64-cell, RNA in situ); (Blastula:30%-epiboly, RNA in situ); 32 more
- cebpb: (Gastrula:Bud, RNA in situ) PMID:30283086; (Blastula:Sphere, RNA in situ) PMID:30283086; 8 more
- gtf3ab: (Gastrula:75%-epiboly, RT-PCR) PMID:31999691; (Cleavage:64-cell, RT-PCR) PMID:31999691
- wdr44: (Segmentation:20-25 somites, RNA in situ); (Blastula:256-cell, RNA in situ); 33 more
- atxn7: (Cleavage:2-cell, RT-PCR) PMID:23226359; (Cleavage:4-cell, RT-PCR) PMID:23226359; 37 more
- rpl13a: (Segmentation:5-9 somites, RT-PCR) PMID:17492136; (Segmentation:5-9 somites, RT-PCR) PMID:19201018; 35 more
- hgs: (Blastula:30%-epiboly, RNA in situ); (Blastula:Oblong, RNA in situ); 32 more
- ucn3l: (Hatching:Pec-fin, RT-PCR) PMID:20533356; (Pharyngula:Prim-25, RT-PCR) PMID:20533356; 5 more
- pak5: (Cleavage:4-cell, RNA in situ); (Segmentation:20-25 somites, RNA in situ); 32 more
- prdm14: (Blastula:256-cell, RNA in situ) PMID:18231586; (Cleavage:64-cell, RNA in situ) PMID:18231586; 11 more
- aida: (Blastula:Dome, RT-PCR) PMID:17681137; (Cleavage:8-cell, RT-PCR) PMID:17681137; 39 more
- mrpl44: (Segmentation:5-9 somites, RNA in situ) PMID:31094706; (Segmentation:1-4 somites, RNA in situ) PMID:31094706
- ggact.2: (Cleavage:32-cell, RNA in situ); (Segmentation:1-4 somites, RNA in situ); 32 more
- med19b: (Gastrula:90%-epiboly, RNA in situ); (Pharyngula:High-pec, RNA in situ); 32 more
- abcb8: (Hatching:Long-pec, RNA in situ); (Pharyngula:Prim-25, RNA in situ); 32 more
- tekt3 (tektin 3): (Larval:Day 5, RT-PCR) PMID:40243732; (Hatching:Long-pec, RT-PCR) PMID:40243732; 2 more
- nipbla: (Pharyngula:Prim-25, RT-PCR) PMID:25255084; (Gastrula:90%-epiboly, northern) PMID:22039349; 5 more
- gb:fp140941: (Adult, RT-PCR) PMID:27951453
- helb: (Segmentation:14-19 somites, RNA in situ); (Gastrula:50%-epiboly, RNA in situ); 32 more
- gpx4b: (Cleavage:32-cell, RT-PCR) PMID:26315538; (Larval:Day 5, RT-PCR) PMID:34111665; 29 more
- emilin2a: (Pharyngula:Prim-5, expression assay) PMID:26168398
- isl2b: (Hatching:Long-pec, RT-PCR) PMID:29927984; (Larval:Protruding-mouth, RT-PCR) PMID:18213387
- wrap73: (Larval:Protruding-mouth, RT-PCR) PMID:33693649; (Pharyngula:High-pec, RT-PCR) PMID:33693649; 6 more
- nhsl1b: (Gastrula:Bud, RT-PCR) PMID:21693519; (Pharyngula:Prim-5, RT-PCR) PMID:21693519; 5 more
- krt95: (Segmentation:10-13 somites, RNA in situ); (Blastula:256-cell, RNA in situ); 32 more
- grinab: (Blastula:Dome, RT-PCR) PMID:22240901; (Segmentation:20-25 somites, RT-PCR) PMID:22240901; 27 more
- gbp1: (Pharyngula:Prim-5, RT-PCR) PMID:19779068
- atf3: (Larval:Protruding-mouth, RT-PCR) PMID:34077586; (Hatching:Long-pec, RT-PCR) PMID:22174413; 3 more
- mosmob (modulator of smoothened b): (Gastrula:Bud, RNA in situ) PMID:34746155; (Gastrula:Shield, RNA in situ) PMID:34746155
- hbaa1 (hemoglobin, alpha adult 1): (Zygote:1-cell, RT-PCR) PMID:21614507; (Hatching:Pec-fin, RT-PCR) PMID:25795718; 58 more
- zgc:86738: (Pharyngula:High-pec, RNA in situ); (Hatching:Long-pec, RNA in situ)
- bmp1l (bone morphogenetic protein 1, like): (Gastrula:Shield, RNA in situ) PMID:26893345
- rbm24a: (Larval:Protruding-mouth, RT-PCR) PMID:22345307; (Gastrula:75%-epiboly, RNA in situ) PMID:25170925; 16 more
- eef1a1b: (Hatching:Long-pec, RT-PCR) PMID:31950975; (Pharyngula:Prim-5, RT-PCR) PMID:31950975; 1 more
- gabrb4: (Larval:Day 4, RT-PCR) PMID:33979209; (Larval:Day 5, RT-PCR) PMID:33979209; 2 more
- polr2a: (Gastrula:Bud, immunohistochemistry) PMID:18978947
- snrkb: (Gastrula:Bud, RNA in situ) PMID:18723694; (Segmentation:5-9 somites, RNA in situ) PMID:18723694; 11 more
- ap3b1a (adaptor related protein complex 3 subunit beta 1a): (Adult, RT-PCR) PMID:23639161
- arid4a: (Blastula:1k-cell, RNA in situ); (Hatching:Pec-fin, RNA in situ); 32 more
- naa80: (Larval:Day 4, RT-PCR) PMID:39384430; (Segmentation:14-19 somites, RT-PCR) PMID:39384430; 4 more
- arl4ab: (Blastula:Sphere, RNA in situ) PMID:23922899
- oxtra: (Larval:Day 5, RT-PCR) PMID:24690524; (Blastula:1k-cell, RT-PCR) PMID:21104292; 17 more
- nup98: (Zygote:1-cell, RT-PCR) PMID:28274275; (Larval:Protruding-mouth, RT-PCR) PMID:28274275; 4 more
- cdc123: (Larval:Protruding-mouth, RT-PCR) PMID:26963759; (Pharyngula:Prim-5, RT-PCR) PMID:26963759; 1 more
- tpst1: (Gastrula:75%-epiboly, RNA in situ); (Gastrula:Bud, RNA in situ); 4 more
- mb: (Gastrula:Germ-ring, RT-PCR) PMID:21614507; (Gastrula:50%-epiboly, RT-PCR) PMID:21614507; 47 more
- tprb: (Adult, RT-PCR) PMID:16631158; (Larval:Protruding-mouth, RT-PCR) PMID:16631158
- atp6v0d1: (Hatching:Long-pec, RT-PCR) PMID:26254189; (Hatching:Long-pec, RT-PCR) PMID:23375000; 11 more
- fzd3b: (Pharyngula:Prim-5, RT-PCR) PMID:25916634
- tmem267: (Hatching:Pec-fin, RNA in situ); (Cleavage:4-cell, RNA in situ); 32 more
- kcnma1b (potassium calcium-activated channel subfamily M alpha 1b): (Larval:Protruding-mouth, RT-PCR) PMID:33629867; (Larval:Protruding-mouth, western) PMID:33629867
- syncrip: (Gastrula:Shield, RT-PCR) PMID:18046332
- mhc2dga: (Cleavage:16-cell, RNA in situ); (Pharyngula:High-pec, RNA in situ); 32 more
- olfml3b: (Juvenile:Days 30-44, RT-PCR) PMID:40649845; (Juvenile:Days 30-44, RNA-seq) PMID:40649845
- fzd6: (Gastrula:50%-epiboly, RNA in situ); (Segmentation:5-9 somites, RNA in situ); 34 more
- gria4b: (Cleavage:8-cell, RT-PCR) PMID:16887104; (Gastrula:Bud, RT-PCR) PMID:16887104; 34 more
- hdac11: (Cleavage:64-cell, RNA in situ); (Cleavage:16-cell, RNA in situ); 32 more
- fut9b.6: (Segmentation:5-9 somites, RNA in situ); (Pharyngula:High-pec, RNA in situ); 32 more
- vps16: (Cleavage:8-cell, RNA in situ); (Pharyngula:Prim-25, RNA in situ); 32 more
- fryl: (Larval:Protruding-mouth, western) PMID:21147602; (Pharyngula:Prim-15, RT-PCR) PMID:30174136
- pum2: (Gastrula:90%-epiboly, RT-PCR) PMID:21660475; (Segmentation:1-4 somites, RT-PCR) PMID:21660475; 33 more
- aldh9a1a.2: (Larval:Protruding-mouth, RT-PCR) PMID:31217350
- def6a: (Segmentation:14-19 somites, RT-PCR) PMID:24177263; (Cleavage:32-cell, RNA in situ) PMID:22039507; 48 more
- magt1: (Pharyngula:Prim-15, western) PMID:19717468; (Pharyngula:Prim-15, RT-PCR) PMID:19717468
- lamc2 (laminin subunit gamma 2): (Hatching:Pec-fin, RNA in situ); (Cleavage:8-cell, RNA in situ); 33 more
- sting1: (Cleavage:4-cell, RT-PCR) PMID:32285982; (Segmentation:5-9 somites, RT-PCR) PMID:32285982; 7 more
- golga4: (Larval:Day 5, RT-PCR) PMID:28546340
- amn: (Gastrula:75%-epiboly, RNA in situ); (Blastula:30%-epiboly, RNA in situ); 33 more
- prrc1: (Pharyngula:Prim-5, RNA in situ) PMID:18342848; (Zygote:1-cell, RNA in situ) PMID:18342848; 2 more
- gas5: (Pharyngula:Prim-25, RT-PCR) PMID:38542412; (Gastrula:75%-epiboly, RT-PCR) PMID:38542412; 38 more
- aars1: (Blastula:High, RNA in situ); (Blastula:512-cell, RNA in situ); 34 more
- capns1a: (Segmentation:10-13 somites, RT-PCR) PMID:18265014; (Gastrula:90%-epiboly, RT-PCR) PMID:18265014; 24 more
- scrib: (Blastula:Oblong, RNA in situ); (Segmentation:1-4 somites, RNA in situ); 64 more
- ndst1b: (Cleavage:2-cell, RNA in situ) PMID:25767878
- fxyd3: (Larval:Protruding-mouth, RT-PCR) PMID:16631158; (Adult, RT-PCR) PMID:21423371; 1 more
- prrt2: (Hatching:Long-pec, RT-PCR) PMID:22566537; (Pharyngula:High-pec, RT-PCR) PMID:22566537; 8 more
- dnhd1: (Segmentation:5-9 somites, RNA in situ) PMID:36459505
- fgf23: (Hatching:Long-pec, RT-PCR) PMID:28323996; (Larval:Day 4, RT-PCR) PMID:28323996; 2 more
- mir145: (Larval:Day 4, RT-PCR) PMID:28049660; (Segmentation:14-19 somites, RNA in situ) PMID:19805048; 2 more
- fbxl6: (Segmentation:10-13 somites, RNA in situ); (Pharyngula:Prim-15, RNA in situ); 32 more
- csnk1g1: (Segmentation:1-4 somites, RNA in situ); (Zygote:1-cell, RNA in situ); 32 more
- cry1b: (Segmentation:1-4 somites, RT-PCR) PMID:27614751; (Gastrula:Shield, RT-PCR) PMID:27614751; 33 more
- dctn1a: (Segmentation:10-13 somites, western) PMID:18805097; (Segmentation:26+ somites, western) PMID:18805097; 34 more
- neurod6b: (Pharyngula:Prim-5, RT-PCR) PMID:22253472
- dis3l2 (DIS3 like 3'-5' exoribonuclease 2): (Cleavage:8-cell, RT-PCR) PMID:40500755; (Segmentation:14-19 somites, RT-PCR) PMID:40500755; 10 more
- slmapb: (Gastrula:75%-epiboly, mass spec) PMID:16412219
- rnf2: (Gastrula:75%-epiboly, RNA in situ) PMID:36117635; (Segmentation:5-9 somites, RNA in situ) PMID:36117635; 1 more
- si:ch211-260e23.7 (si:ch211-260e23.7): (Blastula:Oblong, RNA-seq) PMID:33425903; (Blastula:30%-epiboly, RNA in situ) PMID:33425903; 35 more
- smyd3: (Cleavage:8-cell, RNA in situ) PMID:18231586; (Gastrula:75%-epiboly, RNA in situ) PMID:25997738; 30 more
- fars2: (Segmentation:10-13 somites, RT-PCR) PMID:35794642; (Larval:Protruding-mouth, RT-PCR) PMID:35794642; 12 more
- ntrk1: (Segmentation:14-19 somites, northern) PMID:7781913; (Larval:Days 7-13, northern) PMID:7781913; 2 more
- sox18: (Segmentation:10-13 somites, RT-PCR) PMID:21726513; (Segmentation:10-13 somites, RT-PCR) PMID:18032732; 63 more
- chd5: (Larval:Protruding-mouth, RT-PCR) PMID:26092436; (Larval:Day 5, RT-PCR) PMID:26092436; 8 more
- mxd3: (Pharyngula:Prim-5, RT-PCR) PMID:19005681; (Adult, RT-PCR) PMID:34943942
- alox5a (arachidonate 5-lipoxygenase a): (Pharyngula:Prim-5, RT-PCR) PMID:25738285; (Blastula:1k-cell, RNA in situ) PMID:25738285; 1 more
- ndel1a (nudE neurodevelopment protein 1-like 1a): (Pharyngula:High-pec, RT-PCR) PMID:17482883; (Pharyngula:Prim-25, RT-PCR) PMID:17482883; 8 more
- calr: (Larval:Day 5, RT-PCR) PMID:34445111
- lars1b: (Gastrula:Germ-ring, RNA in situ); (Pharyngula:Prim-5, RNA in situ) PMID:30262142; 9 more
- snf8: (Blastula:Sphere, RT-PCR) PMID:17490614; (Blastula:128-cell, RT-PCR) PMID:17490614
- cyfip2: (Pharyngula:Prim-25, RT-PCR) PMID:40481608; (Cleavage:2-cell, RNA in situ) PMID:20537992
- vtg2: (Larval:Days 21-29, RT-PCR) PMID:25687389; (Larval:Days 21-29, RT-PCR) PMID:24920039; 2 more
- foxn4: (Hatching:Long-pec, RT-PCR) PMID:19344499; (Gastrula:75%-epiboly, RNA in situ) PMID:15464224; 2 more
- cdadc1: (Segmentation:5-9 somites, RNA in situ); (Cleavage:2-cell, RNA in situ); 32 more
- zyg11 (zyg-11 family member, cell cycle regulator): (Segmentation:1-4 somites, RT-PCR) PMID:32738032; (Larval:Day 6, RT-PCR) PMID:32738032; 9 more
- pcyt2: (Pharyngula:Prim-25, RNA in situ); (Gastrula:90%-epiboly, RNA in situ); 33 more
- znf410: (Gastrula:75%-epiboly, RNA in situ); (Cleavage:16-cell, RNA in situ); 32 more
- adap2: (Segmentation:26+ somites, RT-PCR) PMID:24711647; (Larval:Day 4, RT-PCR) PMID:24711647; 32 more
- kctd4: (Cleavage:64-cell, RNA in situ); (Gastrula:Germ-ring, RNA in situ); 32 more
- stat2: (Larval:Days 7-13, RT-PCR) PMID:37183607; (Larval:Day 4, RT-PCR) PMID:29453195
- camk2n2a: (Gastrula:Bud, RNA in situ) PMID:20925123; (Segmentation:10-13 somites, RT-PCR) PMID:20925123; 12 more
- ago1: (Gastrula:75%-epiboly, RT-PCR) PMID:21556854; (Gastrula:Bud, RT-PCR) PMID:21556854; 36 more
- ppil6: (Gastrula:Bud, RNA in situ); (Pharyngula:Prim-5, RNA in situ); 32 more
- arrdc3b (arrestin domain containing 3b): (Blastula:1k-cell, RNA in situ); (Blastula:128-cell, RNA in situ); 32 more
- zgc:101715: (Larval:Day 6, RNA-seq) PMID:33425903; (Gastrula:Bud, RNA-seq) PMID:33425903; 35 more
- im:7149159: (Segmentation:14-19 somites, RNA in situ); (Hatching:Long-pec, RNA in situ); 32 more
- snap25b (synaptosome associated protein 25b): (Blastula:Sphere, RT-PCR) PMID:22951640
- ptger4b: (Gastrula:Bud, RNA in situ) PMID:34549801
- col12a1a: (Segmentation:26+ somites, RT-PCR) PMID:23325806; (Segmentation:10-13 somites, RNA in situ) PMID:18983916; 35 more
- srsf5b: (Zygote:1-cell, RNA in situ); (Blastula:512-cell, RNA in situ); 32 more
- ca15b: (Blastula:128-cell, RT-PCR) PMID:23174774; (Gastrula:90%-epiboly, RNA in situ) PMID:23174774; 10 more
- ikzf1: (Juvenile:Days 30-44, RT-PCR) PMID:15935159; (Segmentation:1-4 somites, RNA in situ); 12 more
- uqcr10: (Larval:Day 5, RT-PCR) PMID:38508476
- hikeshi: (Blastula:128-cell, RNA in situ); (Blastula:Sphere, RNA in situ); 32 more
- coq7: (Blastula:High, RNA in situ); (Blastula:Sphere, RNA in situ); 32 more
- mmp14b: (Gastrula:Germ-ring, RT-PCR) PMID:18423448; (Segmentation:1-4 somites, RT-PCR) PMID:18423448; 38 more
- selenok: (Blastula:Oblong, RNA in situ); (Zygote:1-cell, RNA in situ); 32 more
- popdc1: (Segmentation:5-9 somites, RNA in situ) PMID:23019331; (Segmentation:10-13 somites, RT-PCR) PMID:23019331; 45 more
- myoz2a: (Cleavage:64-cell, RNA in situ); (Hatching:Pec-fin, RNA in situ); 32 more
- ifitm1: (Pharyngula:High-pec, RT-PCR) PMID:25613417; (Larval:Day 4, RT-PCR) PMID:25613417; 18 more
- naxe: (Larval:Protruding-mouth, RT-PCR) PMID:41621837; (Larval:Day 5, RT-PCR) PMID:41621837; 5 more
- anos1b (anosmin 1b): (Larval:Protruding-mouth, western) PMID:18585376
- optc: (Hatching:Long-pec, RT-PCR) PMID:27754889
- snrpd1: (Blastula:Sphere, RT-PCR) PMID:17490614; (Blastula:128-cell, RT-PCR) PMID:17490614
- serpinb5l: (Pharyngula:Prim-15, RNA in situ); (Cleavage:8-cell, RNA in situ); 32 more
- abca12: (Segmentation:10-13 somites, RT-PCR) PMID:21816950; (Segmentation:5-9 somites, RT-PCR) PMID:21816950; 19 more
- zgc:77739: (Zygote:1-cell, RNA in situ); (Blastula:512-cell, RNA in situ); 32 more
- pdlim1 (PDZ and LIM domain 1 (elfin)): (Gastrula:Bud, RNA in situ) PMID:17045553; (Gastrula:Shield, RNA in situ) PMID:17045553
- crlf3: (Larval:Protruding-mouth, RT-PCR) PMID:17640376; (Pharyngula:Prim-5, RT-PCR) PMID:17640376
- spp1: (Pharyngula:Prim-5, RT-PCR) PMID:35406651; (Pharyngula:Prim-25, RT-PCR) PMID:35762670; 15 more
- im:7154813: (Pharyngula:High-pec, RNA in situ); (Hatching:Long-pec, RNA in situ)
- zgc:110366: (Cleavage:32-cell, RNA in situ); (Segmentation:14-19 somites, RNA in situ); 32 more
- rhoca: (Adult, RT-PCR) PMID:15894457
- ptger4a: (Gastrula:Shield, RNA in situ) PMID:16391234; (Cleavage:16-cell, RNA in situ) PMID:16391234; 2 more
- pi4kaa: (Blastula:1k-cell, RNA in situ) PMID:19887586; (Segmentation:5-9 somites, RNA in situ) PMID:19887586
- klhl40a (kelch like family member 40a): (Pharyngula:Prim-5, RT-PCR) PMID:23746549; (Hatching:Long-pec, RT-PCR) PMID:23746549
- cbln10 (cerebellin 10): (Hatching:Long-pec, RNA in situ); (Blastula:512-cell, RNA in situ); 32 more
- trpn1: (Adult, RT-PCR) PMID:23943873
- chd4a: (Gastrula:Shield, RNA in situ) PMID:24779377; (Segmentation:5-9 somites, RNA in situ) PMID:24779377
- msx3: (Gastrula:90%-epiboly, RNA in situ) PMID:10415343; (Segmentation:14-19 somites, RNA in situ) PMID:10415343
- sh2b2: (Segmentation:10-13 somites, RNA in situ) PMID:40915553; (Gastrula:Shield, RNA in situ) PMID:40915553; 1 more
- hsp70l: (Hatching:Long-pec, RT-PCR) PMID:26354112; (Hatching:Long-pec, RT-PCR) PMID:22174413; 6 more
- sox1b: (Segmentation:14-19 somites, RT-PCR) PMID:16408288; (Segmentation:26+ somites, RT-PCR) PMID:16408288; 10 more
- traf3: (Cleavage:16-cell, RNA in situ); (Blastula:30%-epiboly, RNA in situ); 32 more
- guca1ab.1: (Larval:Day 6, RT-PCR) PMID:40784650
- exd1: (Segmentation:26+ somites, RNA in situ); (Segmentation:20-25 somites, RNA in situ); 5 more
- ilf3b: (Larval:Protruding-mouth, RT-PCR) PMID:21468032
- dcbld1: (Gastrula:Shield, RNA in situ); (Gastrula:90%-epiboly, RNA in situ); 8 more
- chpfb: (Cleavage:2-cell, RNA in situ) PMID:23703795; (Segmentation:5-9 somites, RNA in situ) PMID:23703795; 2 more
- sat1a.1 (spermidine/spermine N1-acetyltransferase 1a, duplicate 1): (Larval:Protruding-mouth, RT-PCR) PMID:23326562; (Hatching:Long-pec, RT-PCR) PMID:23326562; 2 more
- rlbp1b: (Larval:Day 4, RT-PCR) PMID:27418134; (Juvenile:Days 30-44, RNA-seq) PMID:40649845; 1 more
- fli1: (Cleavage:4-cell, RT-PCR) PMID:34330825; (Cleavage:16-cell, RT-PCR) PMID:34330825; 41 more
- dact2: (Blastula:Sphere, RNA in situ) PMID:23922899; (Blastula:30%-epiboly, RNA in situ) PMID:23922899; 7 more
- mt-td: (Pharyngula:Prim-5, expression assay) PMID:29486245
- mvb12a: (Gastrula:50%-epiboly, RNA in situ); (Segmentation:14-19 somites, RNA in situ); 32 more
- pde6b: (Larval:Protruding-mouth, RT-PCR) PMID:40429749; (Larval:Day 5, RT-PCR) PMID:34095146; 2 more
- bokb: (Blastula:Oblong, RT-PCR) PMID:16888646; (Gastrula:Shield, RT-PCR) PMID:16888646; 11 more
- lnx2b: (Blastula:Sphere, RNA in situ); (Gastrula:Germ-ring, RNA in situ); 33 more
- ndufaf7: (Larval:Day 6, RT-PCR) PMID:24838397; (Larval:Protruding-mouth, RT-PCR) PMID:24838397
- adamts2a: (Segmentation:26+ somites, RT-PCR) PMID:25879701; (Larval:Day 6, RT-PCR) PMID:25879701; 38 more
- ret: (Segmentation:14-19 somites, expression assay) PMID:23234507; (Segmentation:26+ somites, expression assay) PMID:23234507; 32 more
- alcamb: (Gastrula:75%-epiboly, RNA in situ) PMID:16750657; (Gastrula:Bud, RNA in situ) PMID:16750657; 7 more
- kat2a (lysine acetyltransferase 2A): (Pharyngula:Prim-25, RNA in situ); (Blastula:Dome, RNA in situ); 32 more
- fosl2: (Larval:Day 5, RT-PCR) PMID:40128660; (Larval:Day 5, RT-PCR) PMID:32048109
- prmt7 (protein arginine methyltransferase 7): (Zygote:1-cell, RNA in situ) PMID:26186943; (Gastrula:Shield, RNA in situ) PMID:26186943; 1 more
- asb11: (Segmentation:10-13 somites, western) PMID:22512762; (Gastrula:Bud, RT-PCR) PMID:21124961; 5 more
- septin8b: (Larval:Day 4, RNA-seq) PMID:35460543; (Larval:Protruding-mouth, RT-PCR) PMID:36855298
- topbp1: (Segmentation:10-13 somites, RNA in situ) PMID:26131719; (Zygote:1-cell, RNA in situ) PMID:26131719; 1 more
- skap2: (Cleavage:2-cell, RNA in situ); (Blastula:Oblong, RNA in situ); 32 more
- cacna1g: (Gastrula:75%-epiboly, RT-PCR) PMID:19222870; (Larval:Day 5, RT-PCR) PMID:19222870
- pora: (Segmentation:10-13 somites, RNA in situ); (Blastula:30%-epiboly, RNA in situ); 32 more
- cenpm: (Cleavage:32-cell, RNA in situ); (Cleavage:2-cell, RNA in situ); 32 more
- sox10: (Hatching:Long-pec, expression assay) PMID:31199790; (Adult, RT-PCR) PMID:35754711; 34 more
- junba: (Larval:Protruding-mouth, RNA in situ) PMID:28747644; (Hatching:Long-pec, RT-PCR) PMID:27754889; 2 more
- ntn2: (Hatching:Pec-fin, RT-PCR) PMID:15973704; (Pharyngula:Prim-25, RT-PCR) PMID:15973704; 5 more
- olfm1a: (Pharyngula:Prim-5, RT-PCR) PMID:17681890; (Segmentation:20-25 somites, RT-PCR) PMID:17681890; 5 more
- si:dkey-222p3.1: (Gastrula:Shield, RNA in situ); (Gastrula:Germ-ring, RNA in situ); 32 more
- add2: (Larval:Day 5, RNA-seq) PMID:35514229
- acmsd: (Pharyngula:Prim-5, RT-PCR) PMID:40346140; (Pharyngula:Prim-15, RT-PCR) PMID:40346140; 7 more
- dnm2b: (Gastrula:Shield, RT-PCR) PMID:23418470; (Cleavage:32-cell, RT-PCR) PMID:23418470; 27 more
- cldnb: (Hatching:Long-pec, RT-PCR) PMID:31683705
- sb:eu726: (Cleavage:8-cell, RNA in situ); (Pharyngula:Prim-25, RNA in situ); 32 more
- rai14: (Pharyngula:Prim-5, RNA in situ); (Pharyngula:Prim-25, RNA in situ); 32 more
- ehmt1a: (Cleavage:2-cell, RNA in situ) PMID:18231586; (Cleavage:2-cell, RNA in situ); 45 more
- shtn2: (Pharyngula:Prim-25, RNA in situ) PMID:31434971; (Pharyngula:Prim-5, RT-PCR) PMID:31434971; 1 more
- leg1.1: (Pharyngula:Prim-25, RT-PCR) PMID:16631158; (Larval:Protruding-mouth, RT-PCR) PMID:16631158; 11 more
- mir196a-2: (Cleavage:16-cell, RT-PCR) PMID:21787766; (Zygote:1-cell, RT-PCR) PMID:21787766; 3 more
- trpm5: (Adult, RT-PCR) PMID:23943873
- cthrc1a: (Segmentation:1-4 somites, RT-PCR) PMID:31077712; (Blastula:High, RT-PCR) PMID:31077712; 23 more
- cacng5a: (Larval:Protruding-mouth, RT-PCR) PMID:40429749
- fbxo6.2: (Hatching:Pec-fin, RNA in situ); (Cleavage:32-cell, RNA in situ); 32 more
- kif20a: (Hatching:Long-pec, western) PMID:29357359; (Hatching:Long-pec, RT-PCR) PMID:29357359; 8 more
- slc30a7: (Pharyngula:Prim-5, RT-PCR) PMID:21596156; (Blastula:128-cell, RT-PCR) PMID:21596156; 36 more
- ifi27.4: (Larval:Day 5, RT-PCR) PMID:41588186
- cela1.6: (Hatching:Long-pec, RT-PCR) PMID:27142762; (Hatching:Long-pec, expression assay) PMID:27142762
